Organism: Xenopus tropicalis
Source: Alliance of Genome Resources disease annotations
Evidence codes: IEA electronic annotation

Associated genes (1):
- chst6 (carbohydrate (N-acetylglucosamine 6-O) sulfotransferase 6): implicated via orthology, IEA based on Chst5 (Mmu)

Further genes annotated to more specific terms (3):
- clec3b (C-type lectin domain family 3 member B)
- prdm13 (PR domain containing 13)
- prom1 (prominin 1)

Disease: retinal macular dystrophy
A macular degeneration characterized by non-progression or slow progression and drusen-like deposits in varying degrees.
Identifier: DOID:0070438
Synonyms: MCDR
Parent terms: is a autosomal dominant disease; is a macular degeneration
Child terms with annotated genes: North Carolina macular dystrophy (1); retinal macular dystrophy 4 (1); retinal macular dystrophy 2 (1)
